Organism: Homo sapiens
Source: Harmonizome dataset TargetScan Predicted Conserved microRNA Targets
Set type: microRNA
Association: target gene-microRNA associations predicted using conserved miRNA seed sequences
Measurement: association by computational motif search

Genes (318):
PDIA6, ASH1L, ATF1, FST, BBS9, PLPPR1, ALB, COL5A3, SCGB1A1, HTR4, STOX2, FSCN1, COL21A1, KIF3B, HECTD1, RALGAPB, ATXN7, IFNG, TCEAL8, POLR1E, LGALS8, BPTF, C3orf38, MBTPS2, MIPOL1,
MRTFB, PDGFRA, SLU7, TMEM67, ADAT1, PGK1, RNGTT, AMIGO3, THY1, OSER1, CHD6, FBXO46, CACHD1, COMMD7, LRP8, EFR3B, NLRP1, ARHGEF1, SLC5A12, DLC1, ERP44, WDR48, C6orf62, SACK1F, MFSD8,
ADARB1, TAB2, RASL10B, TSKU, TRIM74, TRIM73, KMT2B, NAALADL2, CACNA1E, PRAF2, TMEM33, CADM1, ADD2, KMT2D, PCSK7, CXCL12, TACR1, BSDC1, RAB41, SEZ6L, LOXL4, GFOD2, RIN3, PNKD, ATXN7L3B,
TBX19, PLP1, MED13, PRKAB2, CDAN1, MMP2, SLC5A3, CPSF7, PHKG2, CTNS, ZFYVE16, SP7, DIAPH1, ATXN7L3, MAPK1, KCNK3, PTGER3, SFXN5, CBX1, NCOA1, CASC3, ETV6, ABCA1, ELK4, ACIN1,
NDRG1, ARID3B, ARHGAP35, PABIR2, SVIL, KLF3, CD99L2, RAPGEF5, HS6ST1, CNNM1, NRIP1, SNX30, DNAJC3, NXN, ABHD17B, TMEM245, TRAF6, ATP10A, ANKRD13B, SYS1, LHFPL2, ABL2, TNP1, FAF2, CYB561D1,
ERG, PPP1R16B, CCN2, FAR1, IGFBP5, ATP11C, IGSF9B, STK4, PXMP4, RNF11, AKAP6, GLI3, NSD2, ATP6V1A, BRD4, VAMP7, PUS10, TMEM41B, SECISBP2L, HK2, GSR, NYNRIN, CACNA1A, LMO4, ASAP3,
NECAP1, NPR3, MBOAT2, MSR1, ADIPOQ, LIFR, B4GALT1, DIP2B, FOSL2, NDFIP1, STMN3, MARCKS, SCAMP5, CPEB2, PRRT2, MSI2, TET1, ATG2B, DLG3, UBALD2, MOSPD1, MOGS, VAPB, SLC25A15, TTPA,
CUX1, ITGA6, IL13RA1, MINAR1, TSC22D3, SCN2B, GNS, TPM4, TARDBP, RTL9, OTUD4, SLC25A25, CRELD1, RBM24, TRPS1, GIGYF2, CREBZF, ANKH, MAPK7, PRPF19, TMEM185A, ARHGAP26, NOVA1, PPP2R3A, C2CD2L,
BCL2, AP3M1, ARK2C, PHC2, MTPN, KCNQ4, NFATC1, EFS, MYO6, FAM91A1, RER1, KCND1, HABP2, GID8, VPS37A, ZBTB39, CLCN5, LPAR2, DGKB, HS2ST1, USP45, KRAS, MAP3K3, PPT2, ERBB3,
STAC, RAP1GAP2, TMEM121, TRAPPC8, EMP1, EEF2K, BRD2, ENPP1, TRPC5, AFF1, PURA, HSPB7, SLC28A3, PATJ, SBNO1, BBC3, MYBL2, THRB, UPF1, PLXNA1, KLC2, ANKRD12, KCNK15, MAF, TOR1AIP2,
ATOH8, PTGS2, MDGA1, ZBTB44, TNRC6C, PPM1A, TBC1D15, SELENOI, TPM3, FNDC5, SLC35A4, TUB, ARK2N, AMER1, NUAK2, PRKCE, EFNB1, RPS6KL1, MPPED1, TTYH3, ZNF385A, GCNT1, CDH5, DSTYK, TSPAN14,
ITGB8, RARG, KLHL3, LIMK1, PPM1E, SARM1, CREB1, INO80D, SH3PXD2A, HIPK2, SLC16A2, SOX6, RIMS3, CNTLN, TMEM178B, MSL1, COX18, USP46, KCNK10, KCMF1, YPEL2, CPD, IFNLR1, TANC2, CASK,
SLC6A6, EPB41, QKI, LRRC8B, CBX5, PTPN14, SEC14L5, LSAMP, PLXNA4, IGF1R, LARP1, ST8SIA4, VASH1, C1orf115, HEMK1, AKAP13, PODXL, SESTD1

Set: hsa-miR-4708-5p
Link: http://www.targetscan.org/cgi-bin/targetscan/vert_70/targetscan.cgi?mirg=hsa-miR-4708-5p
